# Peptidase C19, ubiquitin-specific peptidase, DUSP domain

Organism: Homo sapiens
Source: Harmonizome dataset InterPro Predicted Protein Domain Annotations
Set type: protein domain
Association: protein-protein domain associations by sequence similarity to domain signatures
Measurement: association by computational motif search

Genes (7):
- USP15 (ubiquitin specific peptidase 15)
- USP48 (ubiquitin specific peptidase 48)
- USP4 (ubiquitin specific peptidase 4)
- USP33 (ubiquitin specific peptidase 33)
- USP32 (ubiquitin specific peptidase 32)
- USP20 (ubiquitin specific peptidase 20)
- USP11 (ubiquitin specific peptidase 11)

Link: https://www.ebi.ac.uk/interpro/entry/IPR006615
